Disease: congenital hypothyroidism
Species: Mus musculus
Database: Alliance of Genome Resources disease annotations
Description: A hypothyroidism that is present at birth.
Identifier: DOID:0050328
Synonyms: congenital myxedema; Cretinism; Endemic Cretinism; Fetal Iodine Deficiency Disorder
Parent terms: is a physical disorder; is a hypothyroidism; is a Dwarfism; is a Endocrine Bone Diseases
Child terms with annotated genes: Ohdo syndrome, SBBYS variant (1); neonatal diabetes mellitus with congenital hypothyroidism (1); familial thyroid dyshormonogenesis (8); Weaver syndrome (1); Congenital Nongoitrous Hypothyroidism (8)
Evidence codes: IEA electronic annotation; TAS traceable author statement

Associated genes (29):
- Ppargc1a (peroxisome proliferative activated receptor, gamma, coactivator 1 alpha): marker via orthology, IEA based on Ppargc1a (Rno)
- Nefm (neurofilament, medium polypeptide): implicated via orthology, IEA based on Nefm (Rno)
- Runx2 (runt related transcription factor 2): implicated, TAS (Runx2<tm1Kish>) PMID:20375239
- Ngfr (nerve growth factor receptor (TNFR superfamily, member 16)): marker via orthology, IEA based on Ngfr (Rno)
- Trhr (thyrotropin releasing hormone receptor): implicated, TAS (Trhr<tm1Bau>) PMID:25490146
- Duox1 (dual oxidase 1): implicated via orthology, IEA based on duox (Dre)
- Slc5a5 (solute carrier family 5 (sodium iodide symporter), member 5): implicated via orthology, IEA based on SLC5A5 (Hsa)
- Fos (Fos proto-oncogene, AP-1 transcription factor subunit): marker via orthology, IEA based on Fos (Rno)
- Tpo (thyroid peroxidase): implicated via orthology, IEA based on TPO (Hsa), tpo (Dre) | implicated, TAS (Tpo<R479C>) PMID:16762971
- Bglap3 (bone gamma-carboxyglutamate protein 3): implicated via orthology, IEA based on Bglap (Rno)
- Nefh (neurofilament, heavy polypeptide): implicated via orthology, IEA based on Nefh (Rno)
- G6pdx (glucose-6-phosphate dehydrogenase X-linked): marker via orthology, IEA based on G6pd (Rno)
- Bglap2 (bone gamma-carboxyglutamate protein 2): implicated via orthology, IEA based on Bglap (Rno)
- Egr1 (early growth response 1): marker via orthology, IEA based on Egr1 (Rno)
- Ghr (growth hormone receptor): marker via orthology, IEA based on Ghr (Rno)
- G6pd2 (glucose-6-phosphate dehydrogenase 2): marker via orthology, IEA based on G6pd (Rno)
- Tg (thyroglobulin): implicated, TAS (Tg<cog>) PMID:3803305
- Arpc5 (actin related protein 2/3 complex, subunit 5): marker via orthology, IEA based on Arpc5 (Rno)
- Pax8 (paired box 8): implicated, TAS (Pax8<tm1(cre)Mbu>) PMID:12435636; TAS (Pax8<tm1Pgr>) PMID:17932107; TAS (Pax8<tm1Pgr>) PMID:14981357; 1 more | implicated via orthology, IEA based on PAX8 (Hsa)
- Bglap (bone gamma carboxyglutamate protein): implicated via orthology, IEA based on Bglap (Rno)
- Inhbb (inhibin beta-B): marker via orthology, IEA based on Inhbb (Rno)
- Nefl (neurofilament, light polypeptide): implicated via orthology, IEA based on Nefl (Rno)
- Gh (growth hormone): marker via orthology, IEA based on Gh1 (Rno)
- Foxe1 (forkhead box E1): implicated, TAS (Foxe1<tm1Rdl>) PMID:9697704
- Slc26a7 (solute carrier family 26, member 7): implicated, TAS (Slc26a7<tm1Sole>) PMID:30333321
- Igf1 (insulin-like growth factor 1): marker via orthology, IEA based on Igf1 (Rno)
- Atp5pd (ATP synthase peripheral stalk subunit d): marker via orthology, IEA based on Atp5pd (Rno)
- Tshr (thyroid stimulating hormone receptor): implicated, TAS (Tshr<tm1Rmar>) PMID:12432094; TAS (Tshr<hyt>) PMID:17932107; TAS (Tshr<hyt>) PMID:10575115; 1 more | implicated via orthology, IEA based on Tshr (Rno)
- Duox2 (dual oxidase 2): implicated, TAS (Duox2<thyd>) PMID:17440044 | implicated via orthology, IEA based on DUOX2 (Hsa), duox (Dre)

Further genes annotated to more specific terms (12):
Duoxa2, Ezh2, Foxi1, Glis3, Irs4, Iyd, Kat6b, Nkx2-5, Slc26a4, Tbl1x, Thra, Tshb
